# NPAS1 (neuronal PAS domain protein 1)

Organism: Homo sapiens
Source: ChEA3 tissue library, hematopoietic
Content: genes co-expressed with the factor in samples of this tissue

Co-expressed genes (300):
RP11-552E4.3, LRCOL1, HMG20A, CUEDC1, BAIAP2L2, TFCP2, MROH6, BDNF, OSGEPL1, IGKJ3, YPEL1, TMEM214, CACYBPP3, SNX4, CD300LB, NOL3, AC008850.3, OR11H7, BIK, NTF3, SSX4, SSX4B, OR13C2, WASHC2FP, GS1-257G1.1,
BRMS1, SEPHS2, MGME1, IL16, PLCB4, GNE, TNFRSF8, SART1, RABGGTB, TEX38, RP5-837I24.1, RP11-134F2.8, SPATA31E3P, CACYBPP2, RAB6B, IGHV1OR15-1, RP11-294C11.4, SPTAN1, PPP1R14A, PACSIN1, IGHV1OR15-4, RP11-361C13.1, RP11-227H15.7, EGLN3, RP11-385D13.1,
M6PR, SLC41A2, CAPG, RP11-129B9.1, TTLL11, RP4-583P15.14, RAB23, IGKJ5, TMEM54, KISS1R, CBS, FLNC, CSTF2, DVL1, LA16C-60H5.7, ARL6IP1, PSMD3, LONP1, RPL7P30, MTATP6P11, CIB2, CCNJL, SLC4A2, IGKJ4, TMUB1,
CEACAM5, XIRP1, AC226119.4, NDUFAB1, RP11-496I2.5, NADK, CBARP, OPN1MW3, EIF4A1P13, FNDC4, TATDN1P1, AURKAP1, RAC3, RP11-805F19.4, CCL27, KISS1, UBE2S, KCNJ4, RP11-1070A24.1, CDK5P1, ATP13A2, INHBB, GJD3, OPLAH, CCDC106,
YDJC, RPL19P18, JAG2, CCNO, BOK, MFGE8, TMEM185B, VPS37D, UBE2E3, FAM86HP, PSMA7, HMGA1P1, ATOH1, CSAG4, VARS1, RP11-357K9.2, ODC1, PACSIN3, REEP6, RNF25, PYCR1, ECI1, PPP1R3C, THAP7, SIX5,
RPL23AP11, SEPTIN5, RP11-31H15.2, RP11-146E13.5, VILL, ANKRD13C, MED15, RP13-77O11.8, SSX15P, DUSP22, CTC-360G5.8, CTB-60B18.10, CHAC1, NOTUM, OR8G5, AC018641.7, SLC12A3, RP13-104F24.1, CGB3, STAU1, NACC1, RP11-235E17.5, SLC45A1, ITPKA, INHBA,
CEACAM16, FTH1P11, FAM187B, RP11-96O20.4, SNCB, HPCAL1, HMGA1, FOXD1, NDST1, KRT81, LIME1, CHCHD2P2, AP1S1, NKX1-1, SLC25A1, KLHL38, OR10Z1, WFDC2, PCYT2, GAS6, MCPH1, RPS2, HPF1, LGALS8, GRIN2D,
SPMAP2, DLX1, KRT8P11, ELSPBP1, UBE2MP1, ELN, GPR6, GCNT1P4, AC002069.6, RAB5CP2, YR211F11.2, RNF187, LTBP4, GAS2L1P1, SPRR4, NMNAT1P5, ROR2, OR4X1, STUB1, OR51A2, RP11-536P16.4, C1orf53, ICAM5, OR2V2, RP11-263F14.3,
IGLVVI-25-1, RP11-21I4.2, CH17-118O6.4, RP11-536P16.8, RP1-154J13.3, OR2H4P, RP1-215K18.4, MEMO1P4, RP11-54P19.1, CCT8L2, KRTAP1-1, OR51F5P, GAST, ASS1P7, RNASEH1P2, HSD3BP5, OR52J2P, NUP210, EXTL1, LOX, EVA1A, RP11-1379J22.7, PRAMEF8, OSBPL9P4, ASB9P1,
IL22RA1, RPL5P21, RFPL4AP1, DUXAP6, CTXN1, ZNF182, FOXN3P1, BARHL1, OR10D1P, PKP3, RP11-402P6.3, RP11-402P6.4, NOC2LP1, AMH, RTL8C, MROH2B, SLC1A5, UFSP1, AC004945.1, ADAM24P, ELOA3BP, GUCY2EP, GPR15LG, CTC-320C6.1, OR2J2,
COX6B1P6, OR2L3, NEUROD6, APCS, NGF, AC097463.1, OR6V1, BCL9P1, SERPINH1, PEA15, DCAKD, RPS18P9, CRELD1, ARHGEF25, OPN4, ZBTB8OSP2, CLIP1, RP11-598O8.1, ADAD2, RP13-39P12.2, RP11-136C24.3, GREP1, RASD2, OR2L5, VEGFA,
RP11-462H3.2, LINGO1, TENM2, MAGEA9B, TAGLN, RBMXL3, EDIL3, IL3RA, BOP1, RP11-1H8.6, SIX2, SCAF1, FNDC1, AC024082.3, RP11-707E21.1, HSPB2, OR51F4P, CDK5, HAO2, AKR1B10P1, ZNF402P, RP11-432M8.14, AC007389.2, FOLR1, FIBCD1
